Ehlers-Danlos syndrome cardiac valvular type
Rattus norvegicus, Rat Genome Database disease ontology annotations

An Ehlers-Danlos syndrome that is characterized by severe problems with heart valves and that has material basis in homozygous or compound heterozygous mutation in the COL1A2 gene on chromosome 7q21.

Identifier: DOID:0080730
Synonyms: cardiac valvular form of autosomal recessive Ehlers-Danlos syndrome; cardiac valvular form of Ehlers-Danlos syndrome; EDSCV; Ehlers-Danlos Syndrome, Arthrochalasis Type; Ehlers-Danlos syndrome, cardiac valvular form; Ehlers-Danlos syndrome, cardiac valvular form, autosomal recessive
Parent terms: is a autosomal recessive disease; is a Ehlers-Danlos syndrome
Evidence codes: ISO sequence orthology

Genes annotated directly (2):
- Col1a2 (collagen type I alpha 2 chain): ISO from OMIM; ISO from ClinVar PMID:11288717; ISO from CTD PMID:15077201
- Col1a1 (collagen type I alpha 1 chain): ISO from ClinVar PMID:10739762; ISO from ClinVar PMID:10931857
